desipramine
Rattus norvegicus, DrugCentral

Targets (19):
- Adra1a (adrenoceptor alpha 1A): pIC50 9.6; gpcr
- Hrh1 (histamine receptor H 1): pIC50 9.1; gpcr
- Htr1a (5-hydroxytryptamine receptor 1A): pIC50 6.46; gpcr
- Htr1b (5-hydroxytryptamine receptor 1B): pIC50 6.46; gpcr
- Htr1d (5-hydroxytryptamine receptor 1D): pIC50 6.46; gpcr
- Htr1f (5-hydroxytryptamine receptor 1F): pIC50 6.46; gpcr
- Htr2a (5-hydroxytryptamine receptor 2A): pIC50 6.46; gpcr
- Htr2b (5-hydroxytryptamine receptor 2B): pIC50 6.46; gpcr
- Htr2c (5-hydroxytryptamine receptor 2C): pIC50 6.46; gpcr
- Htr3a (5-hydroxytryptamine receptor 3A): pIC50 6.46; gpcr
- Htr3b (5-hydroxytryptamine receptor 3B): pIC50 6.46; gpcr
- Htr4 (5-hydroxytryptamine receptor 4): pIC50 6.46; gpcr
- Htr5a (5-hydroxytryptamine receptor 5A): pIC50 6.46; gpcr
- Htr5b (5-hydroxytryptamine (serotonin) receptor 5B): pIC50 6.46; gpcr
- Htr6 (5-hydroxytryptamine receptor 6): pIC50 6.46; gpcr
- Htr7 (5-hydroxytryptamine receptor 7): pIC50 6.46; gpcr
- Slc6a2 (solute carrier family 6 member 2): pKi 9.11; transporter
- Slc6a3 (solute carrier family 6 member 3): pKi 5.19; transporter
- Slc6a4 (solute carrier family 6 member 4): pKi 6.79; transporter
